Organism: Homo sapiens
Source: Enrichr library DepMap CRISPR GeneDependency CellLines 2023
Set type: genes whose CRISPR knockout reduces the fitness of a cancer cell line
Resource: https://depmap.org/

Genes (315):
ACTR5, ADAM11, ADAT3, ADSS2, AGAP9, ALG8, AMBRA1, ANAPC13, ANKRD65, AQP7, ARHGAP11A, ARMC5, ASH1L, ATP5MG, ATXN10, ATXN2L, ATXN7L3, B3GAT3, B3GNT2, BET1, BOLA3, BRD7, BRPF1, C17orf58, C18ORF21,
C9orf78, CACNB3, CAD, CAMLG, CAND1, CARM1, CCDC144A, CD2BP2, CDC25B, CDK6, CEND1, CEP68, CERS2, CFDP1, CHMP1A, CHTF8, CIAO2A, CIMAP3, CNN2, CNOT2, CNOT9, CNPY2, COASY, COG7, CREBBP,
CTAGE9, CTC1, CTDNEP1, CUL2, CWC25, CXXC1, DAXX, DCTN1, DDI2, DHX29, DHX35, DICER1, DOT1L, DROSHA, DSTN, EAF1, EDC4, EEFSEC, EGFR, EIF4H, EIF5AL1, EIF5B, ELF2, EXT1, EXT2,
EXTL3, FAM120A, FAM25A, FBLIM1, FGFR1, FLII, FOSL1, FOXD4L5, FOXM1, FRG2C, G6PD, GAB1, GATAD2A, GGTLC1, GJA3, GMNN, GNB1, GOLGA6L6, GOLGA8N, GOLGA8R, GOLT1B, GPAT2, GPATCH1, GPX8, H3-4,
HAPLN2, HECTD1, HMGN1, HNRNPA1, HNRNPA1L2, HS2ST1, HUS1, ICMT, IGLON5, IMPDH2, INHBE, INTS14, IPPK, ISCA1, ITGAV, ITGB5, JAZF1, JUN, KAT6A, KAT6B, KCNA10, KCTD10, KDM8, KIF14, KIF18B,
KMT2A, KMT2D, KMT5B, KRABD5, KRTAP10-9, KRTAP5-3, KRTCAP2, LAMTOR4, LCE1B, LCE3C, LCN10, LDB1, LEMD2, LENG1, LENG8, LGALS9, LGALS9B, LIAS, LIN37, LIN54, LMNA, LRRC37A2, LRRC37A3, LSM12, MAEA,
MAPKAP1, MBTD1, MCIDAS, MEAF6, MEIOC, MEN1, MIOS, MIX23, MOGS, MPHOSPH8, MRPL58, MRPS7, MT1G, MYO1H, NAA35, NAA40, NAMPT, NDE1, NFATC2IP, NFE2L2, NKX2-1, NPEPPS, NRDC, NSMCE1, NSMCE2,
NSUN5, NUP58, NXT1, OLFML3, OR1E2, OR4D9, OR5K3, ORC3, OST4, OTUD5, PCNP, PDCL3, PGM3, PI4KB, PIGL, PLEKHM1, PLG, POLR1G, POM121, POT1, PPCS, PPP6R3, PPY, PRMT7, PRRC2A,
PRUNE1, PSMF1, PTBP1, PTK2, PTP4A2, PTPN1, RBM12, RBM23, RCC1L, RELA, RFK, RGP1, RGPD4, RICTOR, RIPK3, RNASEH2A, RNF212B, RNF40, RPL41, RRAGA, RSAD1, RSPH9, SAMHD1, SCAF1, SCYL1,
SDHAF2, SEC62, SEPHS2, SEPTIN14, SERF2, SFTA2, SHC1, SHLD2, SIAH1, SLC22A17, SLC25A38, SLC25A5, SLC35B2, SLC39A10, SLC3A2, SLC7A5, SNRNP48, SNRPA, SPAG5, SPATA31A7, SPCS1, SPECC1L, SPTSSA, SSBP1, SSBP3,
SSR2, STN1, STT3A, SUCO, TAF13, TAF1D, TAPT1, TBL1XR1, TEAD1, TEN1, TFAP4, THOC6, TIPARP, TKT, TM9SF3, TMEM165, TMX2, TNNT2, TNPO1, TNS3, TPRKB, TRAPPC13, TRAPPC2L, TRMT10C, TRMT6,
TRMT61A, TSEN34, UBA5, UBB, UBE2H, UBE2S, UBIAD1, UBR5, UFC1, UFL1, UFM1, UGP2, UNC50, UTP14A, UXS1, VCL, VCPIP1, VEZT, VPS16, VPS4A, VPS52, VPS53, VPS54, VTA1, VTI1B,
WDR26, WWTR1, XYLT2, YME1L1, YPEL1, ZBTB12, ZBTB39, ZBTB7A, ZEB1, ZNF143, ZNF217, ZNF273, ZNF468, ZNF479, ZNHIT1

Gene set: NCI-H1648
